Transcription factor: STAT6 (signal transducer and activator of transcription 6)
Species: Homo sapiens
Database: ChEA3 tissue library, hematopoietic
Content: genes co-expressed with the factor in samples of this tissue

Co-expressed genes (300):
ARHGEF1, PARP10, PLXNB2, LRCH4, ZMIZ2, ARHGAP45, PPP1R9B, LENG8, GMIP, INPPL1, SUN2, ANAPC2, ARAP1, TBC1D9B, PITPNM1, HDAC10, ARHGAP4, MAPK8IP3, CLCN7, TCIRG1, PLCB2, RP4-816N1.8, SH3BP1, CSK, SNRNP70,
MYO1G, PNPLA6, SRRM2, EHBP1L1, KIFC2, CTSZ, CORO1A, CICP14, SLC38A10, NPEPL1, RASAL3, ATG16L2, SPI1, AHNAK, CORO1B, TMEM259, CARD9, GNAI2, WAS, PPP1R12C, MBOAT7, NEURL4, RIN3, DGKZ, FLNA,
PBX2, ZBTB7B, UNC93B1, P2RY4, HLA-C, ZDHHC8, RAPGEF1, INO80E, HLA-B, MARK2, GRK2, MAN2B1, CCDC88B, ARHGAP30, ACADVL, MYO1F, STAC3, VSIR, TSC22D4, NBEAL2, RNF166, HLA-A, TGOLN2, LIMD2, ITGB2,
ADGRE5, DDX17, FLII, AKT1, PIEZO1, PREX1, LMF2, KCNAB2, CLASRP, PNPLA2, FMNL1, SEPTIN9, OS9, VIM, RASGRP2, PBXIP1, CYBA, TYK2, PLXND1, USF2, NCOR2, TUBGCP6, CFP, EFHD2, MYH9,
RP5-966M1.6, RNASET2, ARHGEF10L, PKN1, ACAP3, MAP3K11, CHPF2, TMEM102, TELO2, CYTH1, ABHD17A, TEPSIN, TPP1, PRR12, PPP6R1, DDX39B, RGS14, IL10RA, OSBPL5, APOBR, CIC, ARRB2, IMPDH1, WASH5P, CAPN1,
GAA, SSH3, LTB4R2, MYO15B, ZNF316, NUMA1, SIPA1, FBRS, NDOR1, ZYX, FGR, MYO9B, NCKAP1L, ATF6B, MLLT6, SYTL1, RP11-488L18.4, SBNO2, ZNF865, IZUMO4, MGAT1, WDR81, DBNL, RPS6KA4, ANXA6,
ATXN7L3, ACIN1, ARRDC1, RNPEPL1, STK10, OGFR, CSNK1G2, CAPN15, TLE5, WDTC1, DOCK2, USP19, ATP13A1, JUNB, HCK, RAB5C, PTK2B, SH2B1, AC013264.1, DCAF15, MS4A14, ARHGEF2, IER2, RP11-958N24.1, BRD2,
NOP53, DNM2, TLN1, SPTBN5, TLR9, MCL1, GRN, TRAPPC14, PACS1, APH1A, LSM14B, PSAP, MIB2, PFKL, SBF1, CRIP1, AC000078.5, INPP5D, FES, SLC75A1, ELF4, RP11-1212A22.1, KLF6, RP3-431A14.4, TEP1,
MBD6, AC093162.5, PKD1P1, MSN, GNB2, PRAM1, TP53I13, PTPN6, SASH3, ARHGDIA, SLC6A6, PARVG, TAP2, ZNF185, RHOT2, BTBD2, TMC6, HCLS1, SIRPA, CLPTM1, DPP7, DLG4, UNC13D, RGL2, CSF1R,
PPP6R2, CHMP4B, FBXW5, TNFRSF1B, RARA, COTL1, HSFX1, REXO1, FCGR2C, SELPLG, U2AF2, DENND4B, ISY1-RAB43, NOP9, ADD1, SKIC2, ARFGAP1, GRK6, LAMP1, ABHD16B, RALY, LASP1, C21orf140, SYNGAP1, GAS7,
CCDC188, FAM53B, NADK, CAMTA2, ADCY7, CHD3, HK3, SH2B2, ABCA7, BTG2, DUSP1, RELT, PACSIN2, IQSEC3P1, PRADC1P1, SH3BP2, GRINA, GSDMD, RP11-120K18.3, CST3, ACTN4, SDF4, ATXN2L, AMDHD2, HNRNPUL1,
SRSF5, KLF2, TBC1D10C, RAB40C, ITGAL, AKNA, GNB1, AIFM3, KMT2D, CTSS, ZBTB22, TWF2, PTPN23, ITM2B, BAG6, PI4KA, CHTF8, ABR, PLPPR2, PLEC, APLP2, ADPRH, ARHGAP27, ZFP36, PRKCD
